# Placental abruption

Organism: Homo sapiens
Source: Enrichr library Jensen DISEASES
Set type: genes associated with a disease
Resource: http://diseases.jensenlab.org/

Genes (14):
AFP, APEH, CNNM1, F2, F3, F5, HADHA, MTHFR, NOTCH1, PAGE2, PAPPA, SERPINC1, SERPINH1, TFPI2
